tropomyosin binding
Rattus norvegicus, Gene Ontology annotations

Binding to tropomyosin, a protein associated with actin filaments both in cytoplasm and, in association with troponin, in the thin filament of striated muscle.

Identifier: GO:0005523
Parent terms: is a cytoskeletal protein binding
Aspect: molecular function
Evidence codes: IBA biological aspect of ancestor; IDA direct assay; IEA electronic annotation; ISO sequence orthology; ISS sequence or structural similarity

Genes annotated directly (10):
- Lmod1 (leiomodin 1): enables, IEA; IBA
- Lmod2 (leiomodin 2): enables, IEA; IBA; ISO
- Lmod3 (leiomodin 3): enables, IEA; IBA; ISO
- Smtnl1 (smoothelin-like 1): enables, ISO
- Tmod1 (tropomodulin 1): enables, IDA PMID:8886980; IEA; IBA; ISO
- Tmod2 (tropomodulin 2): enables, IDA PMID:8886980; IEA; IBA
- Tmod4 (tropomodulin 4): enables, IEA; IBA; ISO
- Tnnt1 (troponin T1, slow skeletal type): enables, IBA; IEA; ISO
- Tnnt2 (troponin T2, cardiac type): enables, ISS; IBA; ISO
- Tnnt3 (troponin T3, fast skeletal type): contributes to, ISO | enables, IBA; ISO

Genes annotated directly: enables, IEA; ISO (4):
- Tmod3 (tropomodulin 3)
- Pycard (PYD and CARD domain containing)
- S100a6 (S100 calcium binding protein A6)
- Nebl (nebulette)
